Organism: Saccharomyces cerevisiae S288C
Source: Gene Ontology annotations
Aspect: biological process
Evidence codes: IMP mutant phenotype

Genes annotated directly (2):
- BDF1 (chromatin-binding protein BDF1): involved in, IMP PMID:34056863
- CDC28 (cyclin-dependent serine/threonine-protein kinase CDC28): involved in, IMP PMID:15496928

GO term: positive regulation of double-strand break repair via homologous recombination
Any process that activates or increases the frequency, rate or extent of double-strand break repair via homologous recombination.
Identifier: GO:1905168
Synonyms: positive regulation of HDR; positive regulation of homologous recombinational repair; positive regulation of homology-directed repair; positive regulation of HRR; positive regulation of Rad51-dependent recombinational repair; positive regulation of Rhp51-dependent recombinational repair
Parent terms: is a regulation of double-strand break repair via homologous recombination; is a positive regulation of DNA recombination; is a positive regulation of double-strand break repair
Regulates: positively regulates double-strand break repair via homologous recombination
